Organism: Homo sapiens
Source: DGIdb

Targets (4):
- CSNK1D (casein kinase 1 delta): inhibitor; DTC
- CSNK1E (casein kinase 1 epsilon): inhibitor; DTC
- GAK (cyclin G associated kinase): inhibitor; DTC
- TGFBR1 (transforming growth factor beta receptor 1): inhibitor; DTC, GuideToPharmacology

Compound: 4-(3-PYRIDIN-2-YL-1H-PYRAZOL-4-YL)QUINOLINE
